Gene set: Tongue-capillary Endothelial Cell
Species: Homo sapiens
Database: Enrichr library Tabula Sapiens
Set type: marker genes of a cell type
Resource: https://tabula-sapiens-portal.ds.czbiohub.org/

Genes (100):
- RPL11 (ribosomal protein L11)
- GNG11 (G protein subunit gamma 11)
- CAV1 (caveolin 1)
- MT-CO3 (mitochondrially encoded cytochrome c oxidase III)
- VIM (vimentin)
- HLA-A (major histocompatibility complex, class I, A)
- RPL37 (ribosomal protein L37)
- MT-ND5 (mitochondrially encoded NADH dehydrogenase 5)
- RPL7A (ribosomal protein L7a)
- RPL34 (ribosomal protein L34)
- RPL15 (ribosomal protein L15)
- JUN (Jun proto-oncogene, AP-1 transcription factor subunit)
- CD74 (CD74 molecule)
- H3-3B (H3.3 histone B)
- VWF (von Willebrand factor)
- RPS14 (ribosomal protein S14)
- RPS27 (ribosomal protein S27)
- RPL3 (ribosomal protein L3)
- RPS8 (ribosomal protein S8)
- RPS28 (ribosomal protein S28)
- IFI27 (interferon alpha inducible protein 27)
- EEF1A1 (eukaryotic translation elongation factor 1 alpha 1)
- MT-ND3 (mitochondrially encoded NADH dehydrogenase 3)
- FTL (ferritin light chain)
- RPS20 (ribosomal protein S20)
- RPL8 (ribosomal protein L8)
- RPL21 (ribosomal protein L21)
- NFKBIA (NFKB inhibitor alpha)
- S100A6 (S100 calcium binding protein A6)
- MT-ATP6 (mitochondrially encoded ATP synthase 6)
- ITM2B (integral membrane protein 2B)
- RPS18 (ribosomal protein S18)
- RPS2 (ribosomal protein S2)
- RPS27A (ribosomal protein S27a)
- HLA-E (major histocompatibility complex, class I, E)
- RPS4X (ribosomal protein S4 X-linked)
- HLA-B (major histocompatibility complex, class I, B)
- TMSB4X (thymosin beta 4 X-linked)
- RPS24 (ribosomal protein S24)
- FOS (Fos proto-oncogene, AP-1 transcription factor subunit)
- RPL30 (ribosomal protein L30)
- RPS19 (ribosomal protein S19)
- MT2A (metallothionein 2A)
- RPS21 (ribosomal protein S21)
- RPL9 (ribosomal protein L9)
- RPL19 (ribosomal protein L19)
- RPLP1 (ribosomal protein lateral stalk subunit P1)
- RPS15 (ribosomal protein S15)
- MT-CO1 (mitochondrially encoded cytochrome c oxidase I)
- TIMP3 (TIMP metallopeptidase inhibitor 3)
- RPS6 (ribosomal protein S6)
- RPL41 (ribosomal protein L41)
- EIF1 (eukaryotic translation initiation factor 1)
- RPL18A (ribosomal protein L18a)
- RPL37A (ribosomal protein L37a)
- MT-CO2 (mitochondrially encoded cytochrome c oxidase II)
- FABP5 (fatty acid binding protein 5)
- RPS15A (ribosomal protein S15a)
- PTMA (prothymosin alpha)
- CLDN5 (claudin 5)
- ZFP36 (ZFP36 zinc finger CCCH-type)
- FAU (FAU ubiquitin like and ribosomal protein S30 fusion)
- RPS16 (ribosomal protein S16)
- A2M (alpha-2-macroglobulin)
- PECAM1 (platelet and endothelial cell adhesion molecule 1)
- SPRY1 (sprouty RTK signaling antagonist 1)
- RPL29 (ribosomal protein L29)
- MT-ND2 (mitochondrially encoded NADH dehydrogenase 2)
- B2M (beta-2-microglobulin)
- RPL36 (ribosomal protein L36)
- HSPA1A (heat shock protein family A (Hsp70) member 1A)
- RPL32 (ribosomal protein L32)
- RPS13 (ribosomal protein S13)
- RPL28 (ribosomal protein L28)
- RPS29 (ribosomal protein S29)
- RPLP2 (ribosomal protein lateral stalk subunit P2)
- SPARCL1 (SPARC like 1)
- RPL12 (ribosomal protein L12)
- TXNIP (thioredoxin interacting protein)
- RPS11 (ribosomal protein S11)
- MT-ND4 (mitochondrially encoded NADH dehydrogenase 4)
- FTH1 (ferritin heavy chain 1)
- S100A10 (S100 calcium binding protein A10)
- TPT1 (tumor protein, translationally-controlled 1)
- MT-ND1 (mitochondrially encoded NADH dehydrogenase 1)
- FABP4 (fatty acid binding protein 4)
- RPL13A (ribosomal protein L13a)
- RPS23 (ribosomal protein S23)
- IFITM3 (interferon induced transmembrane protein 3)
- GSN (gelsolin)
- RPS3 (ribosomal protein S3)
- LGALS3 (galectin 3)
- MT-CYB (mitochondrially encoded cytochrome b)
- RPL39 (ribosomal protein L39)
- RPS9 (ribosomal protein S9)
- RPL18 (ribosomal protein L18)
- SOCS3 (suppressor of cytokine signaling 3)
- RPL35A (ribosomal protein L35a)
- TMSB10 (thymosin beta 10)
- TM4SF1 (transmembrane 4 L six family member 1)
